Organism: Mus musculus
Source: MSigDB 2026.2.Mm, GO molecular function

Members (310):
Abca1, Abca12, Abca13, Abca14, Abca15, Abca16, Abca17, Abca2, Abca3, Abca4, Abca5, Abca6, Abca7, Abca8a, Abca8b, Abca9, Abcb1a, Abcb1b, Abcb4, Abcg1, Abcg5, Abcg8, Afg3l1, Afg3l2, Aip,
Alb, Ankrd13c, Ano3, Ano4, Ano6, Ano7, Ano9, Anp32e, Aplf, Apoa1, Apoa2, Apoa4, Apoa5, Apob, Apoe, Apom, Arv1, Asf1a, Asf1b, Atad1, Atg2a, Atg2b, Atg9a, Atg9b, Atox1,
Atp10a, Atp10b, Atp11a, Atp11b, Atp11c, Atp13a1, Atp7a, Atp8a1, Atp8a2, Atp8b1, Atp8b2, Atp8b3, Atp8b4, Atp8b5, Atp9a, Atp9b, Avp, Bag6, Bltp1, Bltp3b, Boc, Bsg, C2cd2l, Calr, Cblif,
Ccs, Cd14, Cdon, Cert1, Chaf1a, Cidea, Cideb, Cidec, Clptm1l, Clu, Cntfr, Cox11, Cox17, Cox18, Cptp, Crlf1, Cse1l, Cttn, Daxx, Disp1, Dnajb11, Dph3, Dusp16, Eif4enif1, Emc1,
Emc10, Emc2, Emc3, Emc4, Emc6, Emc7, Emc8, Emc9, Esyt1, Fabp1, Fxn, Gas1, Get3, Get4, Glrx5, Gltp, Gltpd2, Gm2a, Gm49336, Golga1, Gpihbp1, Gpr45, Gramd1a, Gramd1b, Gramd1c,
Gsta1, Gsta2, Gsta3, Gsta5, Hba-a1, Hba-x, Hbb-bh1, Hbb-bs, Hbb-y, Hikeshi, Hira, Hirip3, Ift122, Ift140, Ift27, Ipo11, Ipo13, Ipo4, Ipo5, Ipo7, Ipo8, Ipo9, Iscu, Jdp2, Kpna1,
Kpna2, Kpna3, Kpna4, Kpna6, Kpna7, Kpnb1, Lbp, Lbr, Mb, Mfsd2a, Mfsd2b, Mmaa, Mmadhc, Mmgt1, Mmgt2, Mtch1, Mtch2, Mtrr, Mttp, Myd88, Nap1l1, Nasp, Ndufab1, Nfs1, Ngb,
Nme4, Nolc1, Npc1, Npc1l1, Npc2, Nubp1, Nubp2, Nubpl, Nup153, Nup214, Nup42, Nup98, Nutf2, Orm1, Orm2, Orm3, Osbp, Osbpl10, Osbpl11, Osbpl2, Osbpl3, Osbpl5, Osbpl6, Osbpl7, Osbpl8,
Osbpl9, Oxa1l, Oxt, Park7, Pcbp1, Pcbp2, Pctp, Pdcd2, Pde6d, Pdzd8, Pex1, Pex19, Pex5, Pex6, Pfdn1, Pfdn2, Pfdn4, Pfdn5, Pfdn6, Pheta1, Pheta2, Pitpna, Pitpnb, Pitpnc1, Pitpnm1,
Pitpnm2, Pitpnm3, Plekha3, Plekha8, Plekhj1, Plscr1, Plscr1l1, Plscr2, Plscr3, Plscr4, Plscr5, Pltp, Prdm12, Prelid1, Prelid2, Prelid3a, Prelid3b, Psap, Ptch1, Ptma, Ranbp17, Ranbp6, Rbp2, Rbp4, Rft1,
Sco2, Scp2, Scube2, Serinc1, Serinc2, Serinc3, Serinc5, Serpina6, Smarcad1, Snupn, Spns2, Spty2d1, Star, Stard3, Stard4, Stard5, Stard7, Stx1a, Stx1b, Supt16, Syp, Tcn2, Timm10, Timm22, Timm9,
Tmco6, Tmem30a, Tmem30b, Tmem41b, Tmem63b, Tnfaip8l3, Tnpo1, Tnpo2, Tnpo3, Trf, Triap1, Tspo, Ttc1, Ttpa, Urm1, Vat1, Vbp1, Vdac2, Vmp1, Vps13a, Vps13c, Vps72, Wdr19, Wdr35, Wfs1,
Wrap53, Xkr4, Xkr8, Xkr9, Xpo1, Xpo4, Xpo5, Xpo6, Xpo7, Zng1

Gene list: GOMF_MOLECULAR_CARRIER_ACTIVITY
molecular carrier activity
Exact source: GO:0140104
